Organism: Homo sapiens
Source: Probes & Drugs

Targets (5):
- ADRA1A (adrenoceptor alpha 1A): biochemical pActivity 6.28
- ADRA1B (adrenoceptor alpha 1B): biochemical pActivity 6.28
- ADRA1D (adrenoceptor alpha 1D): biochemical pActivity 6.28
- GRIN1 (glutamate ionotropic receptor NMDA type subunit 1): biochemical pActivity 5.04; cellular pActivity 5.08
- GRIN2B (glutamate ionotropic receptor NMDA type subunit 2B): biochemical pActivity 5.04; cellular pActivity 5.08

Compound: PD182959
